GO term: cellular response to corticosteroid stimulus
Species: Rattus norvegicus
Database: Gene Ontology annotations
Description: Any process that results in a change in state or activity of a cell (in terms of movement, secretion, enzyme production, gene expression, etc.) as a result of a corticosteroid hormone stimulus. A corticosteroid is a steroid hormone that is produced in the adrenal cortex. Corticosteroids are involved in a wide range of physiologic systems such as stress response, immune response and regulation of inflammation, carbohydrate metabolism, protein catabolism, blood electrolyte levels, and behavior. They include glucocorticoids and mineralocorticoids.
Identifier: GO:0071384
Parent terms: is a response to corticosteroid; is a cellular response to steroid hormone stimulus
Child terms with annotated genes: cellular response to glucocorticoid stimulus (131); cellular response to mineralocorticoid stimulus (20)
Aspect: biological process
Evidence codes: ISO sequence orthology

Genes annotated directly (1):
- Akr1c3 (aldo-keto reductase family 1, member C3): involved in, ISO

Further genes annotated to more specific terms (142):
Abcb1a, Abcc2, Abcg2, Ace, Acvr1, Adcyap1, Agtr1a, Agtr1b, Agtr2, Ahr, Aifm1, Andpro, Anxa1, Aqp1, Arg1, Arg2, Asl, Ass1, Atp2b1, Atp5f1a, Axin2, Bcl2l1, Bmi1, Bmp4, Cacna1g,
Casp9, Cbx3, Ccl2, Ccnd2, Cflar, Cpe, Crh, Crhr2, Cyp1b1, Ddit4, Dnmt3b, Dspp, Edn1, Egfr, Eif4e, Eif4ebp1, Eln, Ep300, Ephx1, Errfi1, Etnppl, Fam107a, Fbxo32, Fech, Flt3,
Foxo1, Foxo3, Gdnf, Gjb2, Gper1, Grin2b, Gsk3a, Gsk3b, Gstp1, Hcn2, Hcn4, Hey1, Hmbs, Hmgcs2, Hnrnpu, Hsd3b1, Icam1, Ifnb1, Igf1, Igf1r, Igfals, Il17a, Il6, Isl1, Jak2,
Klf9, L1cam, Lmnb1, Mettl21c, Mfn1, Mfn2, Mir125a, Mir155, Mir21, Mir455, Mstn, mt-Nd3, Muc5ac, Myod1, Neurod1, Nf1, Npas4, Nr3c1, Nr3c2, Nts, Orm1, Pck1, Plat, Pnmt, Ran,
Reln, Rest, Rpl32, Rps6kb1, RT1-Ba, RT1-Bb, Scnn1a, Scnn1b, Scnn1g, Serpina3n, Serpine1, Serpinf1, Sgk1, Smyd3, Srd5a1, Sstr2, Sstr3, Sstr4, Sstr5, Star, Stc1, Tbx2, Tfap4, Tgfb1, Trim63,
Ube2l3, Ucn2, Ugt1a1, Ugt1a2, Ugt1a3, Ugt1a5, Ugt1a6a, Ugt1a7c, Ugt1a8, Ugt2b1, Ugt2b15, Usp8, Vegfa, Zfp36, Zfp36l1, Zfp36l2, Zfp764l1
